Disease: microcephaly 18, primary, autosomal dominant
Species: Homo sapiens
Database: GenCC gene-disease validity submissions
Identifier: MONDO:0054593

Genes (1):
- WDFY3 (WD repeat and FYVE domain containing 3): strong (autosomal dominant, PanelApp Australia) PMID:27008544 PMID:31327001; strong (autosomal dominant, G2P) PMID:31327001
